GO term: ribonucleoprotein complex biogenesis
Species: Bos taurus
Database: Gene Ontology annotations
Description: A cellular process that results in the biosynthesis of constituent macromolecules, assembly, and arrangement of constituent parts of a complex containing RNA and proteins. Includes the biosynthesis of the constituent RNA and protein molecules, and those macromolecular modifications that are involved in synthesis or assembly of the ribonucleoprotein complex.
Identifier: GO:0022613
Synonyms: ribonucleoprotein complex biogenesis and assembly; RNA-protein complex biogenesis
Parent terms: is a cellular component biogenesis
Child terms with annotated genes: protein-RNA complex assembly (155); ribosome biogenesis (277); ribosomal large subunit biogenesis (72); ribosomal small subunit biogenesis (104)
Aspect: biological process
Further genes annotated only to more specific terms: 385
Evidence codes: IEA electronic annotation

Genes annotated directly (1):
- NAF1 (nuclear assembly factor 1 ribonucleoprotein): involved in, IEA
